Organism: Homo sapiens
Source: miEAA, GO Annotations indirect mature

microRNAs (1):
hsa-miR-324-5p

microRNA set: N-acylneuraminate-9-phosphate synthase activity (GO:0047444)
